# glomerular capillary

Organism: Danio rerio
Source: FishEnrichr library Phenotype GeneRIF Predicted zscore
Set type: genes predicted for the term from their co-expression with genes already linked to it

Genes (97):
mid1ip1l, dock5, dvl2, tmprss4a, rab8a, ncaph, ezh2, kif11, top2a, bmb, prps1a, fgfr1a, smarca4a, vangl2, plk1, cxadr, galnt3, rrm2, ror2, nucleolin, itpr3, rarab, esco2, snai1a, caprin2,
cdc6, vclb, cdc25b, nipblb, dkc1, bmp15, axin1, nus1, mylipa, fbl, ddx27, ssrp1a, tnpo2a, ctnna1, hdac1, urb2, epcam, ca15b, wnt3a, snu13b, prim1, jmjd6, aspm, smad5, sae1,
pwp2h, pou5f3, chd7, aurka, sall4, smyd5, cyp11a1.1, prmt6, cdh1, tjp3, rb1, ctcf, hells, rac1a, ahctf1, vrtn, brca2, ttk, uhrf1, dnmt1, slc25a25a, ptch2, gdf3, buc, ninl,
sox11b, dtl, ddx39ab, flii, pitpnaa, sass6, pard6gb, st14a, cnp, irag2, elovl7b, fzd7b, cdt1, racgap1, pak4, hcfc1a, ajuba, hmmr, gspt1l, ncapd2, znf574, wdr43
